Epithelial cell, Bone
Homo sapiens, CellMarker 2.0

Cell Ontology: CL:0000066
Papers: CD105/endoglin expression in Gorham disease of bone. Journal of clinical pathology 2009 (PMID 19181633)
Tissue: Bone
Condition: normal

Marker genes (1):
- ENG (endoglin): experiment (PMID 19181633)
